# Abnormal uterine cervix morphology

Organism: Homo sapiens
Source: Human Phenotype Ontology gene annotations

An anomaly of the neck of the uterus (lower part of the uterus), called the uterine cervix.

Genes with this phenotype in their diseases (1):
- AR (androgen receptor): Complete androgen insensitivity syndrome (ORPHA:99429, very frequent)

Further genes annotated to more specific terms (15):
COL3A1, CDKN1B, COL5A2, SRY, PRDM5, CXCR4, COL1A1, GATA2, HOXA13, COL5A1, MAD1L1, ZNF469, FGFR3, STK11, PLG

Identifier: HP:0012888
Synonyms: Abnormality of the uterine cervix
Parent terms: is a Abnormality of the uterus
Child terms with annotated genes: Cervical insufficiency (6); Cervicitis (1); Cervical neoplasm (7); Duplicate uterine cervix (1)
